MRPL10 (Saccharomyces cerevisiae): relations recorded in curated interaction databases

MRPL10 interacts with CCR4 (BioGRID) [PMID 29158339]; FAS1 (IntAct) [PMID 16429126]; GPT2 (IntAct) [PMID 16429126]; IMD3 (IntAct) [PMID 16429126]; MRM1 (IntAct/BioGRID) [PMID 11805826, 16429126]; MRPL1 (IntAct/BioGRID) [PMID 11805826, 16429126, 16554755]; MRPL13 (IntAct) [PMID 16429126, 24675956]; MRPL15 (IntAct) [PMID 16429126, 16554755, 24675956]; MRPL16 (IntAct/BioGRID) [PMID 11805826, 16429126, 24675956]; MRPL17 (IntAct/BioGRID) [PMID 11805826, 16429126, 24675956]; MRPL20 (IntAct) [PMID 16429126, 24675956]; MRPL22 (IntAct) [PMID 16429126, 24675956]; MRPL23 (IntAct/BioGRID) [PMID 11805826, 16429126, 24675956]; MRPL24 (IntAct/BioGRID) [PMID 11805826, 16429126, 24675956]; MRPL27 (IntAct/BioGRID) [PMID 11805826, 16429126, 24675956]; MRPL28 (IntAct/BioGRID) [PMID 11805826, 16429126, 16554755, 24675956]; MRPL3 (IntAct/BioGRID) [PMID 11805826, 16429126, 16554755, 24675956]; MRPL32 (IntAct) [PMID 24675956]; MRPL33 (IntAct) [PMID 24675956]; MRPL35 (IntAct/BioGRID) [PMID 11805826, 16429126, 24675956]; MRPL36 (IntAct/BioGRID) [PMID 11805826, 16429126, 24675956]; MRPL38 (IntAct) [PMID 24675956]; MRPL39 (IntAct/BioGRID) [PMID 11805826, 16429126, 24675956]; MRPL4 (IntAct/BioGRID) [PMID 11805826, 16429126, 16554755, 24675956]; MRPL40 (IntAct) [PMID 16554755, 24675956].
MRPL10 interacts with MRPL44 (IntAct/BioGRID) [PMID 11805826, 16429126]; MRPL49 (IntAct) [PMID 24675956]; MRPL50 (IntAct) [PMID 24675956]; MRPL51 (IntAct) [PMID 16429126, 24675956]; MRPL9 (IntAct/BioGRID) [PMID 16429126, 16554755, 24675956]; NAB2 (BioGRID) [PMID 19840948]; NAF1 (IntAct) [PMID 14690591]; ORC1 (BioGRID) [PMID 20595233]; PWP1 (IntAct) [PMID 16429126]; RRP12 (IntAct) [PMID 16429126]; SHQ1 (IntAct) [PMID 16429126]; SSA2 (IntAct) [PMID 16429126]; TPS2 (IntAct) [PMID 16429126]; TYW1 (IntAct) [PMID 16429126]; UTP20 (IntAct/BioGRID) [PMID 11805826, 16429126]; XRN1 (IntAct/BioGRID) [PMID 16429126].
MRPL10 is in a complex with MRPL1 (IntAct) [PMID 14681455, 25609543, 28154081]; MRPL11 (IntAct) [PMID 14681455, 25609543, 28154081]; MRPL13 (IntAct) [PMID 14681455, 25609543, 28154081]; MRPL15 (IntAct) [PMID 14681455, 25609543, 28154081]; MRPL16 (IntAct) [PMID 14681455, 25609543, 28154081]; MRPL17 (IntAct) [PMID 14681455, 25609543, 28154081]; MRPL19 (IntAct) [PMID 14681455, 25609543, 28154081]; MRPL20 (IntAct) [PMID 14681455, 25609543, 28154081]; MRPL22 (IntAct) [PMID 14681455, 25609543, 28154081]; MRPL23 (IntAct) [PMID 14681455, 25609543, 28154081]; MRPL24 (IntAct) [PMID 14681455, 25609543, 28154081]; MRPL27 (IntAct) [PMID 14681455, 25609543, 28154081]; MRPL28 (IntAct) [PMID 14681455, 25609543, 28154081]; MRPL3 (IntAct) [PMID 14681455, 25609543, 28154081]; MRPL32 (IntAct) [PMID 14681455, 25609543, 28154081]; MRPL33 (IntAct) [PMID 14681455, 25609543, 28154081]; MRPL35 (IntAct) [PMID 14681455, 25609543, 28154081]; MRPL36 (IntAct) [PMID 14681455, 25609543, 28154081]; MRPL37 (IntAct) [PMID 14681455, 25609543, 28154081]; MRPL38 (IntAct) [PMID 14681455, 25609543, 28154081]; MRPL39 (IntAct) [PMID 14681455, 25609543, 28154081]; MRPL4 (IntAct) [PMID 14681455, 25609543, 28154081]; MRPL40 (IntAct) [PMID 14681455, 25609543, 28154081]; MRPL44 (IntAct) [PMID 14681455, 25609543, 28154081]; MRPL49 (IntAct) [PMID 14681455, 25609543, 28154081].
MRPL10 is in a complex with MRPL50 (IntAct) [PMID 14681455, 25609543, 28154081]; MRPL51 (IntAct) [PMID 14681455, 25609543, 28154081]; MRPL9 (IntAct) [PMID 14681455, 25609543, 28154081].